Organism: Pseudomonas aeruginosa PAO1
Source: Gene Ontology annotations
Aspect: molecular function
Evidence codes: IBA biological aspect of ancestor; IEA electronic annotation

Genes annotated directly (2):
- secY (preprotein translocase subunit SecY): enables, IBA
- napD (nitrate reductase biosynthesis protein NapD): enables, IEA

GO term: signal sequence receptor activity
Binding to a signal sequence, a short stretch of amino acids found in a protein that acts as a signal for its proper localization in the cell.
Identifier: GO:0005048
Parent terms: is a molecular_function
